Gene list: Glomerulonephritis
Species: Homo sapiens
Database: Harmonizome dataset DISEASES Text-mining Gene-Disease Association Evidence Scores 2025
Description: A nephritis that causes inflammation of the glomeruli located_in kidney. (Human Disease Ontology, DOID_2921)
Set type: disease
Association: gene-disease associations from automated text-mining of biomedical literature
Measurement: association by text-mining

Genes (1633):
PLA2R1, ALB, PRTN3, NPHS1, NPHS2, THSD7A, MPO, APOL1, C3, REN, ACE, SYNPO, TGFB1, CD4, IL6, AGT, TNF, COL4A3, ACTN4, TNFSF13B, CFH, TRPC6, CRP, IL1B, CD2AP,
IFNG, HAVCR1, CCL2, CFHR5, FN1, CFP, COL4A4, PODXL, CD8A, INF2, LCN2, IL10, COL4A5, NELL1, WT1, CFHR1, IL17A, FCAR, LRP2, CST3, IFNA1, THY1, CFHR3, TLR7, IL4,
CD19, TLR9, PTH, UMOD, MYH9, C1GALT1, IL2, B2M, C4A, EPO, IL1A, MEST, PTPRC, FOXP3, ICAM1, C1GALT1C1, CD46, IL18, TLR4, SMPDL3B, CD68, CD80, CFB, AMBP, COL18A1,
MBL2, OGA, C5AR1, CCN2, CD40, INS, MYOM2, FCGR2B, ITGAM, CD40LG, MTOR, CXCL8, DNAJB9, PXDN, PXDNL, FCGR3B, AGTR1, VCAM1, SERPINE1, PLCE1, FCGR3A, C1S, GPT, MASP2, CCL5,
EDN1, ITGAX, SMAD3, CD86, KL, AKT1, C4B, GAPDH, SLC5A2, CFI, C1R, PLG, CTLA4, ADAMTS13, CFHR2, ACTB, CD55, CUBN, COQ8B, EXT1, NFKB1, CD44, F3, IL13, FGF23,
DGKE, CD28, PAX2, STAT3, MYD88, EGF, CXCL10, TNFRSF13B, TRIM21, FCGR2A, FABP1, HLA-DQA1, SPP1, CD59, PTPRO, CXCR5, SELL, CFHR4, NLRP3, IFNA2, SERPING1, TLR5, MYO1E, PIK3CD, TNFRSF13C,
SEMA3B, IL5, CR2, SDC1, PIK3CG, HP, HLA-DRB1, TLR2, CASP1, IFNA17, TNFSF12, LYN, IFNB1, PIK3CB, MMP9, SMAD2, COQ6, SYK, TLR3, HMOX1, MASP1, AQP2, ICOS, PIK3CA, CASP3,
SERPINA1, EXT2, CSF2, VWF, THBD, CCR2, IFNA4, CLCN5, TRIAP1, JUN, MME, IFNA5, CD69, SELP, LMX1B, TNFRSF25, KIRREL1, HLA-DQA2, IFNA6, COQ2, PIGR, IFNA7, IFNA10, IFNA21, IFNA13,
IFNA16, CD38, IFNA8, IFNA14, PRKD1, C3AR1, STAT1, SELE, CXCR3, PIGA, BCL2, TNFSF13, PCNA, PCDH7, MIF, CR1, CD5, PPARG, JCHAIN, TFRC, TBX21, FCER1G, IRF5, ST6GALNAC2, SMAD7,
PDSS2, SSB, TNFRSF1A, CD27, DNASE1L3, C5, TTR, CXCL1, NOS3, F2, SRC, CXCL9, RHOA, HLA-A, ELANE, ACE2, PDGFB, CD163, MAPK3, APOM, VTN, ITGB2, CCL3, HORMAD2, PECAM1,
APOE, CTSG, CX3CR1, APOH, CCR5, CD274, HIF1A, NR3C2, IRF7, CTNNB1, FASLG, PDCD1, RAPGEF1, CSF3, CDH1, TIMP1, BCR, KNG1, MYH14, TP53, LAMP2, CXCR4, FCGR1A, LTF, CD276,
TLR8, TNFRSF10A, CYBB, TJP1, TRPC5, SERPINB7, SNRNP70, IFNAR1, CX3CL1, POMC, CLU, CCR7, ARHGAP24, NFKBIA, NOX4, SIRT1, SERPINC1, CNTN1, MB, CCR6, IL22, NCAM1, EDNRA, CXCL13, MMP2,
ADIPOQ, SMARCAL1, BMP7, CCRL2, HBEGF, JAK2, HMGB1, DNASE1, TRPC3, NPPB, PTGS2, SCARB2, C1QA, CD34, CLCF1, CCL4, CXCL12, CMIP, LEP, ATP12A, ATP4A, CD22, APOA1, DDN, THBS1,
GLA, IRAK1, BTK, GC, HSPG2, CSF1, IL15, LOC102723407, LGALS3, RAG1, FGF2, HLA-DQB1, CCL20, NPPA, STAT4, EMB, PDCD1LG2, ANXA5, NFE2L2, DCN, MX1, HLA-B, IGF1, A2M, H2BC21,
HPX, AQP1, RC3H1, ITGAL, PLAU, GPX3, TNFRSF12A, IRF3, LOC102723996, AIM2, IL2RA, TTC21B, PTX3, IFIH1, MRC1, AICDA, CDC42, TRAF6, DPP4, SOCS1, SCARB1, PTPN22, JAK1, GPX7, GPX5,
NID1, GPX2, IL1R1, IL17F, PIK3C3, CD36, COL1A1, RO60, NCK1, GPX8, TG, GPX6, PRF1, PPARA, SLC12A1, PDGFRB, TNFAIP3, CXCL16, CTSL, C1QB, FCGRT, CRB2, CKM, CP, CYCS,
IRF4, ENO1, CKMT1B, CKB, CKMT2, CD74, BCL6, FOS, XDH, CNOT11, PADI4, GPT2, TIMP2, ILK, CCR1, HGF, ICOSLG, TGFBR1, FCN1, BAX, EGFR, AOC3, DNAH8, FCN2, C5AR2,
ERVW-1, LDLR, CGAS, COL4A1, FYN, ZAP70, CASP8, IL21R, KDR, GATA3, IL9, NCF1, HAMP, AVP, MAF, FAT1, AGRN, CD81, SPN, OCRL, C2, PRDM1, S100A4, CAMP, MIGA1,
IL1RN, ATP6AP2, NOS2, CXCL2, WAS, ATG5, AKR1B1, FTH1, FCN3, TGM2, TNIP1, RAG2, TGFBR2, SNAI1, SIX2, APCS, IL7R, IL7, CALM3, TRPC1, CD24, APOB, FGF7, IL33, TNFSF4,
SLAMF1, SLC12A3, PSMB8, CXCR2, ANLN, CALML6, WDR73, ERV3-1, GZMB, COLEC11, COL1A2, ERVFRD-1, CALML4, CALML3, CXCL11, VASN, SCGB1A1, PTEN, LPCAT3, CALML5, FGF9, CTSS, BECN1, AHSG, TLR1,
TNS2, GAS6, SHROOM3, PLAT, MMP3, ANGPTL4, MAFB, PF4, NUP107, LCK, TNFRSF1B, BANK1, FGF5, IDO1, NUP93, MEFV, FAS, OPTN, ITGA3, ADAM17, ARG1, IGFBP7, ELN, FGF22, FGF20,
FGF16, HMGCR, BGN, FBL, FGF8, TGFB2, MYC, CMA1, CLEC4C, CD52, BPI, CARD9, FGF10, FGF6, IRAK4, EDNRB, FGF18, FGF17, FGF3, MMP7, FGF4, DNTT, PKD1, CLDN1, CSF1R,
DNASE2, KEAP1, NT5E, PPARGC1A, SOCS3, TNFSF11, CCND1, IL6R, EGR1, H3C12, ITGB1, GSK3B, ACTN1, H3C13, ANXA2, H3-5, IL17RA, H3-4, EZR, TNFRSF17, LSM2, ITGA8, ESPN, PTPRU, H3-3B,
ARHGDIA, ORM1, CREB1, CAMK4, CLDN7, AGER, GLB1, CD209, NFATC1, IRF1, CCL21, KCNJ1, GCG, GSDMD, SOD2, SMAD4, UNC93B1, AXL, MYBPH, STAT5B, SERPINH1, PRSS2, SAA1, ORM2, CCL19,
IL3, KIT, ENG, TGFB3, DPAGT1, PPIG, NR3C1, SELPLG, TPO, ABCA1, EPHX2, CD1D, IFI44, PDGFA, IKBKB, TYK2, FOXD1, MERTK, LOX, SLC9A3, CD72, VSIG4, AGTR2, GALNT2, IL27RA,
FLT1, HSPA5, CYP3A5, STAT6, TBK1, SLC15A4, IRF8, PLCG2, MAPK8, ENPEP, SERPINF2, SIGLEC1, VCL, C1QC, AZU1, ST6GAL1, PLAUR, CYP3A4, ANXA1, HLA-DPB1, TLN1, ANGPT1, ISG15, ACKR2, RELA,
CD9, TRPC4, STAT5A, FCAMR, MMP12, TNFRSF4, PTPN11, DNAJA2, CDH3, BCL2L11, CAV1, MFGE8, MMACHC, BLK, CD2, AFM, BCL2L1, CD93, SGK1, PTGDS, LTA, ITGAE, DNMT1, NOX1, TINAG,
MOG, IFIT1, MUC1, CD70, APOL2, CD79A, SAA2, H2AC20, COQ9, RIPK1, ITGB3, PIK3C2A, FOXO1, H2AC18, PDSS1, IFI16, CDH17, TEK, CDK2, KANK2, ADM, PDGFD, MSN, MTMR3, TIMD4,
HSPA4, CDH5, ANGPT2, ESR1, AHR, MMP1, PLA2G2A, MTM1, CD1C, CXCL5, CALR, POSTN, CCL11, TOR1A, NOTCH1, TREX1, ITGA2, TXN, ANPEP, DICER1, DUSP1, HPRT1, RETNLB, CYBA, NES,
HAVCR2, ETS1, TYRO3, LTBR, CD63, CASP9, COL4A6, PDPN, MAVS, EIF2AK2, JAK3, REL, PROM1, LAMA5, COL3A1, SLC34A1, PDGFRA, RIPK3, F2R, LAG3, TBC1D8B, SUCO, NQO1, ENTPD1, COL4A2,
NOD2, GLP1R, SIRT3, ARG2, NPNT, NR4A1, MAGI2, SLC22A6, ADAM10, KIRREL2, IDO2, EIF2AK3, CAMLG, AP2M1, IL21, RPS6KB1, PYCARD, GSN, PRKACG, HSP90B1, VAV1, PRKACA, CDKN1A, MLKL, TNFRSF11B,
PKD2, CLCNKB, RETN, PRKACB, ELMO1, WNT4, CD3E, ATG7, GP1BA, IFI44L, CCK, JAG1, GOT2, S1PR1, HDAC9, ATF3, EPRS1, CCL17, IL11, PSMB9, HLA-G, NRP1, CDKN1B, MUSK, CLEC7A,
PXN, NTNG1, HLA-DPA1, MAPK1, CFD, SMPD1, CISH, EPGN, DDR1, CHUK, EMP2, EPAS1, KCNA3, KANK1, CCL3L1, PRKCA, HSP90AA1, FLNA, NLRC4, TXNIP, SLC22A8, XBP1, LPL, CD79B, LECT2,
STING1, RBP4, STAT2, CLCN1, ADA, B3GAT1, NLRP1, IL23R, PLA2G10, HSP90AB1, IKBKG, EP300, LPA, ITGA2B, SERPINF1, TGFBR3, AVPR2, NCF2, H2BC15, FUT4, FOXO3, IFNAR2, IGBP1, ITIH4, INSR,
MGP, C6, RELB, CD151, LEPR, PON1, TRAF3, APOA4, TFPI, FKBP1A, SAMHD1, CTNS, SCIN, CFL1, NPHP1, TSLP, NFASC, PGF, RBMS1, NTNG2, BGLAP, ASGR1, C1QBP, TBL1X, ALOX5,
SLCO6A1, FURIN, TYROBP, CNDP1, CCR3, MAPK14, CTSD, CD47, CASR, P2RX7, PPBP, TIMP3, UCHL1, PAX8, TMPRSS2, APLP1, ROBO2, ITGAV, CTSB, CXCR6, GDF15, SLAMF6, OCLN, WDR11, CCL22,
AIRE, PKHD1, PDGFC, SEMA3A, COQ8A, S100A9, ERN1, CEBPB, RALGAPA1, ULK1, IFIT3, KLF4, CYP11B2, FRMD3, TRIM8, MMEL1, SLC22A12, KLK1, PROCR, HPSE, FGA, TLN2, KLF15, CD247, VIM,
PF4V1, CRLF1, TGFA, F10, IL10RA, TRPV5, C9, OSM, HSPB3, LAMP1, POTEF, IL2RB, DROSHA, DUOX1, SMAD9, IL23A, NUP205, NUP133, SERPINB1, RORC, PRL, FGF13, SPARC, CDKN2A, AMN,
RAB4A, SAA4, SIRPA, IFNL3, CNTNAP1, ITGA1, CXCR1, CD84, PRKCD, SH2D1A, CCL7, PRKCB, SAA2-SAA4, UTS2, MMP8, PFN1, GTPBP1, SLC22A2, TMC6, MTHFR, DNM1L, CYP2C9, CCNL2, ICAM3, IL4R,
RDX, DSG1, HCK, GREM1, SPHK1, ACKR4, IL17C, LCAT, IMPDH2, VAV3, MBP, NOS1, SLC5A1, ACTA1, HSPD1, FGF1, PAX5, RSAD2, NUP160, ADA2, ACCS, SLC2A4, GRB2, NOTCH2, GPX4,
BSG, ACP5, CREM, VASP, MMP14, EXOSC10, HLA-C, SLC3A1, CDH2, ATF6, IRF9, FADD, TSG101, ACTN2, SREBF1, MAP1LC3B, TLR6, MMP13, NFKB2, NELFCD, SGPL1, ABL1, UBE2L3, LMNA, ALCAM,
NUP85, VEGFC, CCR9, FGR, IL17RE, LRBA, DUOX2, KLKB1, GP6, EYA1, F7, TNNI3, BLNK, B4GALT1, CDH16, IFI27, IL12RB2, OCA2, SALL1, KLRK1, WNT1, DACH1, PPARD, BTLA, TMSB4X,
COQ4, PPP2CA, ABCB1, SQSTM1, NR1I2, DKK1, CTRL, RAC2, IL1R2, LTB, LIF, HIPK2, FPR2, CCNA1, IKZF1, TNFSF10, CFL2, H1-0, LY75, DSG3, PFN3, S1PR5, LY75-CD302, IRAK3, LCP2,
RNASE3, TNFRSF10B, LGALS9, HTRA1, PFN4, SLC2A9, CD83, ANXA8, RNLS, APOC3, EGLN1, SLC2A1, STAP2, KIRREL3, OSGEP, NTRK1, GSR, PTPN6, PXK, INPP5D, ALPI, WASL, S1PR2, MAP2K1, TGFBI,
RBMS2, CLEC4E, SIGIRR, KANK4, CTRB1, APP, ZEB2, ROCK1, STIM1, IFITM1, ESR2, HNF1B, PCSK9, CCR10, MC1R, ABCG1, ZEB1, TIGIT, NGF, TP53RK, LRP1, EGLN2, CTRB2, CCR8, MAP3K7,
TIRAP, S1PR3, SEMA4D, ITGA4, AFP, MAP3K5, KITLG, ACTN3, STOM, COL17A1, RTN4IP1, S100A12, ACKR1, CCNA2, GJA1, GPR183, ERBB2, EOMES, S100A8, GDNF, ZNF543, SMAD6, SDC4, DEFA1, DOCK8,
SPI1, DKK3, IFNK, TNFRSF8, CANX, IGLL5, PLEK, TNFRSF18, CD48, RUNX2, VCAN, ITGB4, IL2RG, DEFA4, APOA2, HNF4A, EGR2, CCL18, PLEK2, MAP1A, OAS1, PTGS1, LY96, AZGP1, KLRD1,
GREM2, ARMS2, FMNL1, TF, OLR1, CEACAM5, GP2, ADAR, DDIT3, SLC7A9, XPR1, PINK1, ITK, TAB3, DAG1, LRG1, SST, IL6ST, BCL10, DEFA1B, MFN2, NR1H4, KLF2, LUM, NLRP12,
DNASE1L1, GUSB, APAF1, TRIM27, LYZ, FLNB, IKBKE, ARRB2, IL12RB1, CCL27, MAPK11, STC1, YIPF3, NFATC2, DHX58, PTK2B, AGBL3, AFDN, RABIF, BMP4, PANX1, IRS1, TNFAIP6, CASP10, MMP10,
BMP1, BST2, PTK2, CADM1, HDAC6, LMNB1, CD1B, NKRF, TRAF1, SRF, FLT3LG, BDKRB2, PLCG1, NCK2, BMP2, BDKRB1, TRADD, KAT2B, CRK, SIAE, P3H4, SP1, FCRL3, AGO2, CFLAR,
HBB, EPOR, MAN2A1, BATF, THPO, LAMB2, RNASEH2B, MET, DPEP1, H2BC5, LGALS9B, MAPK13, SERPINA7, IL3RA, TFAM, C4BPA, RPTOR, NAMPT, SOD1, DES, LGALS9C, MAPK12, TREM1, EZH2, IRAK2,
LEF1, USP18, CTTN, TNFRSF9, LY6E, ESM1, LGALS3BP, SLIT3, SDHC, CD6, RUNX1, RARA, IL34, TNFSF15, HAS2, IL16, JUND, GLS2, ST3GAL1, ALPL, HSD11B2, DEF6, TNIP3, NOX5, SHC1,
MIOX, HCLS1, SPHK2, FGB, HSPB1, DDAH1, TRAF5, TOR1B, AKT2, CD1A, SOST, TUB, RBPJ, IQGAP1, JMJD6, IKZF2, CYP27B1, HLA-DRA, HDAC1, PLA2G1B, ARRB1, CXCL6, TNFRSF14, NOTCH3, TLR10,
AREG, LIPC, CCN3, ITGB6, MALT1, ATG12, CCN1, H6PD, FCRL4, EGLN3, ICAM2, ZMPSTE24, IFNGR1, RNASEH2A, TAGLN, C8G, ACTA2, TUG1, CA2, TNFRSF6B, CSK, VSIR, G6PD, FMOD, DEFA3,
TSHR, ANXA3, PCSK6, NOTCH4, EGR3, PRSS1, HMOX2, LYVE1, GCLC, COQ7, BACH2, MAPK7, ADIPOR1, GANAB, ALPG, CTSC, AFF2, ERBB4, KLK3, CD5L, SCNN1G, RPS6, ATM, MCL1, KCNMA1,
SLC7A7, FIP1L1, CD82, SOX9, DNAL1, SNRPD1, CCL1, SCNN1B, PREP, SNAI2, BDNF, GZMA, GADD45A, RICTOR, KLRG1, KLF6, HLA-E, CEBPD, IL36A, PPIA, RASA1, IL18BP, SHPK, WTIP, RNASEH2C,
XPO5, SLC2A2, RASGRP1, SWAP70, PLA2G4A, TANK, PDE5A, CALB1, PKM, B3GALT1, CDK5, ALPP, MCAM, CDK4, PPP3R1, PRSS3, P2RY2, MYB, VDAC1, CBL, OAT, IFNL1, CPB2, BCHE, CD1E,
UCP2, S100B, HSPA8, THBS2, TUBB, NCR1, IL36R, TAC1, DUSP5, CLDN16, H4C7, TCF21, CLIC5, BLVRA, BSND, DIABLO, DNAJB11, CXCL3, CFTR, TNIP2, EHD3, H4C6, TCF4, SIRT6, ST6GALNAC1,
P2RX4, FOSB, AIF1, CDKN1C, IL26, FBN1, FCRLA, XIAP, SLAMF7, YBX1, SMAD5, MPV17, ST8SIA2, SERPINA3, LAT, FLNC, MPL, TPMT, HDAC2, NPHP4, MMUT, HSPB2, CD177, GNLY, TNXB,
MT1E, ROCK2, PARP1, MGAM, TAGLN3, CCL26, PGM3, FLT3, MYL9, PNPLA8, CBS, MYO9A, ADGRB1, IGLL1, FSCN1, XCL1, GCLM, TAB2, TMEM11, LIMS1, LTB4R, CENPV, TNFSF8, CEACAM8, IL33R,
TSC2, GSTM1, ELAVL1, PSTPIP1, IGFBP3, IFNL2, SPRY1, CD7, SLC4A1, DGCR8, MGAT5, CDK1, NLRP6, ADAMTS1, E2F1, IGF1R, ATG16L1, GFAP, IL17RC, FPR1, CD53, LHX1, ABCC2, TNFRSF21, PLSCR1,
PRCP, CYP1A1, MC5R, BRAF, MED12, SKIL, TRPM6, IL31, TSC22D3, NR0B2, ADORA2A, RAB5A, KLRB1, DST, LAGE3, RASAL1, MAP1S, IKZF3, C8A, TWIST1, NFAT5, RARRES1, IGF2, MDM2, CCL8,
SNRPB2, CYP2C19, KRT18, LAIR1, APOL6, SLCO1B1, NCF4, ACSL4, MPV17L, PIK3R1, WNK4, FAM167A, LRP5, KLRC1, UBD, RXRA, PHRF1, CD244, APOC2, ACAN, MADCAM1, ADD1, CAPZA1, EDIL3, NEK7,
PLEKHA1, PLA2G2D, APOL5, PDE3B, PROS1, TRAT1, LY9, MAS1L, CYP2B6, NEDD4L, EXO1, OAS2, HPGDS, RNASE2, FABP3, WNT9B, NFKBIB, ABCC4, RC3H2, ACOX1, SUCLG2, EDN3, KLF10, NFE2, CDR2,
PTPN1, SREBF2, MVK, IFNGR2, IGFBP1, FABP4, SCARF1, GPIHBP1, ALK, SLC22A7, PECR, GPC5, FCER2, CREBBP, FFAR2, DNMT3A, P2RX1, TRPV6, PLIN2, RPL17, EIF4EBP1, NAGA, TFEB, SRGAP1, PRKG1,
HLA-DMA, CHI3L1, GSDMA, MYOCD, COPA, DOCK1, APRT, PTGER4
